Organism: Homo sapiens
Source: ChEA3 tissue library, circulatory
Content: genes co-expressed with the factor in samples of this tissue

Co-expressed genes (300):
CCDC144CP, HSH2D, ZNF721, ZNF430, MPP7, CEP83, FAM227B, TENT5C, CLNK, CTXND1, CHN2, SYCP2, VAV1, PLA2G2C, SPATA1, DGKB, MS4A2, PCDHB16, RP11-741G21.1, DZANK1, TAS2R4, SNTN, ATF7IP2, GS1-124K5.2, A1CF,
KLRC1, ZNF793, NFAM1, RP11-159F24.2, TMEM213, BARX2, SPMIP5, MAGEB10, ZNF253, ZNF483, LAMTOR3P2, LINS1, NCF1, RP11-147I3.1, AC007679.4, SLC9A4, AL049794.1, HERC2P8, CEACAM4, FFAR1, HERC2P5, MTND4P7, RP11-820K3.3, PTPN2, FAT2,
RNF43, SASH3, TRAJ50, GLCCI1, RP11-3K24.2, MARK2P4, RP11-709A23.2, A2ML1, ATP5MKP1, TRAJ32, RASAL1, ZNF17, FCF1P7, ZNF569, ILDR1, RPL39P28, PLEKHD1, BCL11B, AVIL, RP11-174N3.4, FUT3, RHD, PVRIG, SKAP1, F5,
LEPROTL1, MS4A6A, KCTD19, CLPS, ZNF10, AKNA, TDRD6, RPL35P6, AUTS2, SRRM1P3, CLEC5A, RP11-44D5.1, CYCSP23, SMIM35, ZDHHC11B, ITIH4, APOBEC3G, CFAP74, RP11-492I2.1, AL353662.1, TMPRSS11A, PLG, ZNF85, NMUR1, GPATCH2,
CTC-209L16.1, STMND1, HMGB3P18, EIF1P1, CMSS1, SLFN12L, RP13-198D9.4, MAGEA10, DNAH3, CLEC2D, OR4F13P, CD6, ASGR2, CRLF2, HIGD1AP14, RP11-507M3.1, FADS2B, SUGT1P2, AL132640.1, TRAV5, TPPP, RPL21P122, METTL4, AC074338.4, HMGN2P34,
FAM178B, PRDM7, RP11-420K14.1, AOC1, H2BC2P, SMIM11P1, CTD-2509G16.1, OR10AA1P, KLF3P1, RPL17P11, NCF1B, SEC14L5, RP11-164O23.5, PAEP, ZNF345, RP11-622A1.1, ATCAY, TASL, RP11-158I9.1, MORF4L1P5, RP11-190C22.1, RP11-704M14.2, TERB1, VSNL1, RUNX3,
FRMD8P1, DIRC3, RP11-791G16.5, RP11-156G14.6, HIGD1AP3, CXCR6, SETP7, NEK5, TEX14, CYCSP1, RPSAP73, AP4S1, ZNF682, ELOCP33, PTP4A1P5, RP11-618I10.3, ZNF652, AC004920.2, RP5-1174J21.1, TMPRSS11CP, RP11-102M11.1, QTMAN, MEP1B, RP11-15P13.1, TRAJ4,
RPL37P10, EMX1, AC007325.1, RPS29P12, FCGR1CP, RPL31P9, RPS19P3, RP11-331H13.1, AC009362.2, TPSD1, AGGF1P6, CYCSP44, LGALS7B, MTCO2P33, CTD-2200P10.3, LAIR2, RPS19P1, DPPA5P1, FOXI3, RP11-829H16.1, AC008914.1, FDX1, CTD-2057J6.2, RP11-589N15.1, GPR55,
RP11-790I12.6, GS1-115M3.4, ZAR1L, C1DP4, RP11-346C16.1, EFCAB14P1, FAM133CP, GARIN4, NDUFB9P1, RP11-63A23.2, AS3MT, TMPOP1, RP3-477M7.5, HDIP1, SSX5, AC068044.1, SULT6B1, RP11-347H15.3, ZNF157, MYBPC2, CYCSP30, ITGB2, RP6-22P16.1, KLF2P1, RP1-76C18.1,
RPL21P24, GAPT, MRPL40P1, PLEKHM3, CNBD2, SNX29P2, OTUD3, CTD-2006C1.13, RP13-444K19.1, MRPS18CP4, ZNF33A, RP11-141C7.5, AC010980.2, ASZ1, GOLGA8F, RPL37P1, OR2T11, AC006042.8, RP11-834C11.12, NDUFS5P3, COX6B1P3, GFI1, RP11-178C3.1, RP1-273G13.2, MIA,
FXYD3, RNF180, RPS15AP18, CTD-2309H9.4, HMGN2P9, EIF4E2P2, XTBD1P2, RP11-446P9.1, SYTL3, RPL23AP38, FOXE1, NEURL1, CYCSP43, CCL8, CTD-2647E9.1, EVI2A, RP4-799P18.5, CD226, RP11-480N24.4, HMGB1P19, PPP2R5C, TMEM114, BAAT, ARL6IP1P2, RP11-14K2.1,
RP11-1110J8.1, ZNF554, GPR65, FAM161A, RP11-68I18.2, AC009967.3, RP11-271C24.3, SH3GL3, C1GALT1P1, SIGLEC8, FCGR1A, GPATCH11P1, HLA-DQB1, FABP2, ZKSCAN3, RPL30P11, MIOX, ANKDD1A, RPL18AP15, TTC16, RP11-402P6.6, RPS20P1, C2orf92, FBXO16, TRBJ2-1

Transcription factor: ZNF571 (zinc finger protein 571)
